Organism: Mus musculus
Source: miEAA, MNDR precursor

microRNAs (1):
mmu-mir-92a-2

microRNA set: Cardiomyopathy
